Compound: Laropiprant
Species: Homo sapiens
Database: DSigDB
Evidence: Therapeutic Target Database

Inhibitor (9):
HMGCR PTGDR PTGDR2 PTGER1 PTGER2 PTGER3 PTGFR PTGIR TBXA2R

Drug s (1):
HMGCR
